# meiosis: normal

Organism: Saccharomyces cerevisiae S288C
Source: Saccharomyces Genome Database phenotype annotations

A specialized cell division in which a single diploid cell undergoes two nuclear divisions following a single round of DNA replication in order to produce four daughter cells that contain half the number of chromosomes as the diploid cell.

Genes whose perturbation gives this phenotype (1):
- SUM1 (Sum1p): unspecified, homozygous diploid, sporulation medium PMID:20385771
